COL23A1 (Homo sapiens): relations recorded in curated interaction databases

COL23A1 interacts with CFTR (IntAct) [PMID 35156780]; COLGALT1 (BioGRID) [PMID 33961781]; EXOSC8 (IntAct/BioGRID) [PMID 25416956]; FURIN (HPRD) [PMID 12644459]; H1-4 (IntAct/BioGRID) [PMID 30021884]; H4C1 (IntAct/BioGRID) [PMID 30021884]; H4C11 (IntAct/BioGRID) [PMID 30021884]; H4C12 (IntAct/BioGRID) [PMID 30021884]; H4C13 (IntAct/BioGRID) [PMID 30021884]; H4C14 (IntAct/BioGRID) [PMID 30021884]; H4C15 (IntAct/BioGRID) [PMID 30021884]; H4C16 (IntAct/BioGRID) [PMID 30021884]; H4C2 (IntAct/BioGRID) [PMID 30021884]; H4C3 (IntAct/BioGRID) [PMID 30021884]; H4C4 (IntAct/BioGRID) [PMID 30021884]; H4C5 (IntAct/BioGRID) [PMID 30021884]; H4C6 (IntAct/BioGRID) [PMID 30021884]; H4C8 (IntAct/BioGRID) [PMID 30021884]; H4C9 (IntAct/BioGRID) [PMID 30021884]; HNRNPL (BioGRID) [PMID 28611215]; LMNA (IntAct/BioGRID) [PMID 30021884]; LSM8 (BIND/IntAct/BioGRID/HPRD) [PMID 15231747]; PLOD1 (BioGRID) [PMID 33961781]; PLOD2 (BioGRID) [PMID 33961781]; PLOD3 (BioGRID) [PMID 33961781].
COL23A1 interacts with RPL10A (IntAct/BioGRID) [PMID 30021884]; SYNE1 (BioGRID) [PMID 30021884]; SYNE2 (IntAct/BioGRID) [PMID 30021884].